lung-associated mesenchyme development
Homo sapiens, Gene Ontology annotations

The biological process whose specific outcome is the progression of a lung-associated mesenchyme from an initial condition to its mature state. This process begins with the formation of lung-associated mesenchyme and ends with the mature structure. Lung-associated mesenchyme is the tissue made up of loosely connected mesenchymal cells in the lung.

Identifier: GO:0060484
Synonyms: lung mesenchyme development; pulmonary mesenchyme development
Parent terms: is a mesenchyme development; part of lung development
Aspect: biological process
Evidence codes: IEP expression pattern; ISS sequence or structural similarity

Genes annotated directly (2):
- FGFR2 (fibroblast growth factor receptor 2): involved in, ISS
- WNT11 (Wnt family member 11): involved in, IEP PMID:9757009
